Set: GOBP_REGULATION_OF_NEURON_PROJECTION_DEVELOPMENT
Species: Homo sapiens
Database: MSigDB 2026.2.Hs, GO biological process
Description: regulation of neuron projection development
Exact source: GO:0010975

Members (376):
ABI2, ABI3, ABL1, ABL2, ACAP3, ACP4, ADCY10, ADCY6, ADGRB3, ADNP, AKT1, ALK, ALKAL1, ALKAL2, AMIGO1, AMIGO3, ANAPC2, ANKRD1, ANKRD27, APBB1, APOE, ARC, ARF6, ARHGAP32, ARHGAP33,
ARHGAP35, ARHGAP4, ARHGAP44, ARMCX5-GPRASP2, ARSB, ATF1, ATOH7, ATP1B2, ATP8A2, AVIL, BAG5, BAIAP2, BCL11A, BDNF, BMP5, BMP7, BMPR1A, BMPR2, BRSK1, BRSK2, CAMK1, CAMK1D, CAMK2B, CAMK2G, CAMSAP2,
CAPRIN1, CAPRIN2, CARM1, CBFA2T2, CCDC88A, CD38, CDC20, CDC50A, CDH1, CDH2, CDK5, CDK5R1, CDKL3, CDKL5, CERS2, CFL1, CFLAR, CHN1, CHODL, CHRNA3, CHRNB2, CIB1, CNTF, COBL, CRMP1,
CSMD3, CTNNA2, CUL7, CUX1, CUX2, CX3CL1, CXCL12, DAB2, DAB2IP, DBN1, DCC, DDX56, DENND5A, DGKG, DGUOK, DHX36, DIP2B, DISC1, DKK1, DMD, DPYSL3, DPYSL5, DRAXIN, DSCAM, DTNBP1,
EEF2K, EFHC2, EFNA1, EFNA5, EFNB2, EFNB3, EHD1, ENC1, EP300, EPHA3, EPHA4, EPHA7, EPHB2, EPHB3, EPO, EZH2, FBXO38, FBXO7, FBXW8, FES, FEZ1, FGF13, FIG4, FIGNL2, FKBP4,
FRMD7, FUT9, FZD1, FZD4, GAK, GDI1, GFI1, GOLGA4, GORASP1, GPC2, GPRASP3, GRM5, GRN, GSK3A, GSK3B, HDAC2, HECW1, HECW2, HES1, IL15RA, IL1RAPL1, INPP5F, INS, ISLR, ISLR2,
ITGA6, ITM2C, JUP, KANK1, KAT2B, KATNB1, KCTD12, KHDC3L, KIAA0319, KIDINS220, KIF13B, KIF1A, KIF21A, KIF26A, KLK6, KNDC1, KREMEN1, L1CAM, LIMK1, LPAR1, LRP4, LRP8, LRRC4C, LRRC7, LRRK2,
LTK, LYN, LZTS1, LZTS3, MACF1, MAG, MAGI2, MAP1B, MAP2, MAP3K13, MAP6, MAPRE3, MAPT, MARK1, MARK2, MBOAT1, MCF2, MDK, MDM2, MEGF8, METRN, MFSD2A, MGARP, MINAR1, MIR133B,
MIR200C, MIR210, MIR219A1, MIR221, MIR222, MIR431, MT3, MYCBP2, MYLIP, NCKIPSD, NCS1, NDEL1, NDNF, NDRG4, NEDD4, NEDD4L, NEU4, NFE2L2, NGEF, NLGN1, NOVA2, NPTN, NR2F1, NRDC, NRP1,
NSMF, NTN1, NTNG1, NTNG2, NTRK1, NTRK2, NUMBL, OBSL1, P3H1, PACSIN1, PAFAH1B1, PAK1, PAK2, PAK3, PAQR3, PARP6, PDLIM5, PLA2G3, PLK5, PLPPR5, PLXNB1, PLXNB2, PLXNB3, PLXNC1, PLXND1,
PMP22, POU4F2, PPFIA2, PRAG1, PREX1, PRKCI, PRKD1, PSEN1, PTEN, PTK2B, PTK6, PTK7, PTN, PTPN1, PTPN9, PTPRD, PTPRG, PTPRO, PTPRS, PUM2, RAB17, RAB21, RAB29, RAP1A, RAP2A,
RAPGEF1, RAPGEF2, RELN, RET, RETREG3, RGMA, RGS2, RIT2, RNF6, ROBO1, ROBO2, ROBO3, RTCA, RTN4, RTN4IP1, RTN4R, RTN4RL1, RTN4RL2, RUFY3, S100A9, SARM1, SCARB2, SCARF1, SCN1B, SDC2,
SEMA3A, SEMA3G, SEMA4D, SEMA5A, SEMA6C, SEMA6D, SEMA7A, SERPINF1, SERPINI1, SETX, SEZ6, SF3A2, SFRP1, SFRP2, SHANK3, SHOC2, SHOX2, SHTN1, SIPA1L1, SKIL, SLC30A1, SLIT1, SLIT2, SLITRK1, SMAD1,
SMAD3, SMURF1, SNAP25, SNAPIN, SNX3, SPOCK1, SPP1, SRCIN1, SS18L1, STAU2, STK24, STMN2, STMN3, STX1B, STYXL1, TANC2, TBC1D24, TBR1, TENM3, THOC2, THY1, TIAM1, TIAM2, TNIK, TNN,
TOX, TRAK1, TRAK2, TRIM46, TRPC5, TRPV2, TRPV4, TSKU, TUBB2B, TWF2, ULK1, ULK2, ULK4, VEGFA, VIM, VLDLR, WASHC5, WNT3A, WNT5A, YTHDF1, YWHAH, ZDHHC15, ZFYVE27, ZNF296, ZNF365,
ZNF804A
